# INTS14

Organism: Homo sapiens
Source: miEAA, miRTarBase mature

microRNAs (8):
- hsa-let-7b-5p
- hsa-let-7c-5p
- hsa-miR-1292-5p
- hsa-miR-140-3p
- hsa-miR-141-5p
- hsa-miR-4471
- hsa-miR-646
- hsa-miR-8059
